Organism: Mus musculus
Source: miEAA, GO Annotations indirect mature

microRNAs (5):
mmu-miR-296-3p, mmu-miR-351-5p, mmu-miR-298-5p, mmu-miR-19a-3p, mmu-miR-125b-5p

microRNA set: positive regulation of interleukin-33 production (GO:0150129)
